Gene set: dnah5
Organism: Homo sapiens
Source: Harmonizome dataset GeneRIF Biological Term Annotations
Set type: biological term
Association: gene-biological term associations from literature-supported statements describing functions of genes
Measurement: association by literature curation
dynein, axonemal, heavy chain 5. This gene encodes a dynein protein, which is part of a microtubule-associated motor protein complex consisting of heavy, light, and intermediate chains. This protein is an axonemal heavy chain dynein. It functions as a force-generating protein with ATPase activity, whereby the release of ADP is thought to produce the force-producing power stroke. Mutations in this gene cause primary ciliary dyskinesia type 3, as well as Kartagener syndrome, which are both diseases due to ciliary defects. [provided by RefSeq, Oct 2009] (NCBI Entrez Gene Database, 1767)

Genes (4):
- DNAH11 (dynein axonemal heavy chain 11)
- DNAH5 (dynein axonemal heavy chain 5)
- DNAI1 (dynein axonemal intermediate chain 1)
- DNAL1 (dynein axonemal light chain 1)
